GO term: UDP-N-acetylglucosamine biosynthetic process
Species: Xenopus laevis
Database: Gene Ontology annotations
Description: The chemical reactions and pathways resulting in the formation of UDP-N-acetylglucosamine, a substance composed of N-acetylglucosamine, a common structural unit of oligosaccharides, in glycosidic linkage with uridine diphosphate.
Identifier: GO:0006048
Synonyms: UDP-GlcNAc biosynthesis; UDP-GlcNAc biosynthetic process; UDP-N-acetylglucosamine anabolism; UDP-N-acetylglucosamine biosynthesis; UDP-N-acetylglucosamine formation; UDP-N-acetylglucosamine synthesis
Parent terms: is a UDP-N-acetylglucosamine metabolic process; is a nucleotide-sugar biosynthetic process; is a amino sugar biosynthetic process
Aspect: biological process
Evidence codes: IEA electronic annotation

Genes annotated directly (3):
- pgm3.L (phosphoglucomutase 3 L homeolog): acts upstream of or within, IEA
- gnpnat1.L (glucosamine-phosphate N-acetyltransferase 1 L homeolog): acts upstream of or within, IEA
- gfpt2.L (glutamine-fructose-6-phosphate transaminase 2 L homeolog): acts upstream of or within, IEA
